Gene set: CDK9
Species: Homo sapiens
Database: Enrichr library BioPlex 2017
Set type: proteins that physically interact with the named protein or belong to its complex
Resource: http://bioplex.hms.harvard.edu/

Genes (21):
- AFF1 (ALF transcription elongation factor 1)
- AFF3 (ALF transcription elongation factor 3)
- AFF4 (ALF transcription elongation factor 4)
- AIP (AHR interacting HSP90 co-chaperone)
- CCNT1 (cyclin T1)
- CCNT2 (cyclin T2)
- CDC37 (cell division cycle 37, HSP90 cochaperone)
- FKBP5 (FKBP prolyl isomerase 5)
- HEXIM1 (HEXIM P-TEFb complex subunit 1)
- HEXIM2 (HEXIM P-TEFb complex subunit 2)
- HINT1 (histidine triad nucleotide binding protein 1)
- HSP90AA1 (heat shock protein 90 alpha family class A member 1)
- HSP90AA4P (heat shock protein 90 alpha family class A member 4, pseudogene)
- HSP90AA5P (heat shock protein 90 alpha family class A member 5, pseudogene)
- HSP90AB1 (heat shock protein 90 alpha family class B member 1)
- HSP90AB3P (heat shock protein 90 alpha family class B member 3, pseudogene)
- HSP90AB4P (heat shock protein 90 alpha family class B member 4, pseudogene)
- LARP7 (La ribonucleoprotein 7, transcriptional regulator)
- MEPCE (methylphosphate capping enzyme)
- MLLT1 (MLLT1 super elongation complex subunit)
- MLLT3 (MLLT3 super elongation complex subunit)
